Organism: Mus musculus
Source: Enrichr library MGI Mammalian Phenotype Level 4 2024
Set type: genes associated with a phenotype
Resource: http://www.informatics.jax.org/

Genes (18):
- Atad5 (ATPase family, AAA domain containing 5)
- Aurka (aurora kinase A)
- Becn1 (beclin 1, autophagy related)
- Btg3 (BTG anti-proliferation factor 3)
- Cbx7 (chromobox 7)
- Cdkn1a (cyclin dependent kinase inhibitor 1A)
- Cdkn2a (cyclin dependent kinase inhibitor 2A)
- Dkc1 (dyskeratosis congenita 1, dyskerin)
- F3 (coagulation factor III, tissue factor)
- Il12rb2 (interleukin 12 receptor, beta 2)
- Lpo (lactoperoxidase)
- Bap1 (Brca1 associated protein 1)
- Mlh1 (mutL homolog 1)
- Ndrg2 (N-myc downstream regulated gene 2)
- Ogg1 (8-oxoguanine DNA-glycosylase 1)
- Plk1 (polo like kinase 1)
- Ranbp2 (RAN binding protein 2)
- S100a4 (S100 calcium binding protein A4)

Gene list: Increased Lung Carcinoma Incidence MP:0008714
